# proline import across plasma membrane

Organism: Homo sapiens
Source: Gene Ontology annotations
Aspect: biological process
Evidence codes: IMP mutant phenotype

The directed movement of proline from outside of a cell into the cytoplasmic compartment.

Genes annotated directly (1):
- SLC6A20 (solute carrier family 6 member 20): involved in, IMP PMID:19033659

Further genes annotated to more specific terms (2):
- SLC36A4 (solute carrier family 36 member 4)
- SLC38A2 (solute carrier family 38 member 2)

Identifier: GO:1905647
Synonyms: proline import into cell
Parent terms: is a proline transmembrane transport; is a amino acid import across plasma membrane
Child terms with annotated genes: L-proline import across plasma membrane (3)
